# GTPase inhibitor activity

Organism: Rattus norvegicus
Source: Gene Ontology annotations
Aspect: molecular function
Evidence codes: IBA biological aspect of ancestor; IEA electronic annotation; ISO sequence orthology; ISS sequence or structural similarity

Stops, prevents or reduces the activity of any enzyme that catalyzes the hydrolysis of GTP to GDP and orthophosphate.

Genes annotated directly (4):
- Dgki (diacylglycerol kinase, iota): enables, ISO
- Pde6d (phosphodiesterase 6D): enables, IEA; ISO
- Rtkn (rhotekin): enables, ISS; IBA; ISO
- Slit2 (slit guidance ligand 2): enables, ISO

Identifier: GO:0005095
Parent terms: is a enzyme inhibitor activity; is a GTPase regulator activity
